Disease: ectodermal dysplasia 9, hair/nail type
Species: Homo sapiens
Database: GenCC gene-disease validity submissions
Identifier: MONDO:0013976

Genes (1):
- HOXC13 (homeobox C13): strong (autosomal recessive, Ambry Genetics); strong (autosomal recessive, Labcorp Genetics (formerly Invitae)) PMID:9420327 PMID:23063621; definitive (autosomal recessive, G2P) PMID:23063621 PMID:23315978; strong (autosomal recessive, PanelApp Australia) PMID:23063621 PMID:23315978
